pre-granulosa cell
Mus musculus, Alliance of Genome Resources curated wild-type expression

Identifier: EMAPA:31035
Parent terms: part of cortical component of mesenchymal stroma; part of ovigerous cord
Aspect: anatomical structure

Genes expressed here (12):
- Bmp2 (bone morphogenetic protein 2): (TS26, immunohistochemistry) PMID:35639639
- Cyp51 (cytochrome P450, family 51): (TS25, immunohistochemistry) PMID:18937335; (TS26, immunohistochemistry) PMID:30420384
- Egr2 (early growth response 2): (TS24, immunohistochemistry) PMID:35639639; (TS27, immunohistochemistry) PMID:35639639; 1 more
- Esco2 (establishment of sister chromatid cohesion N-acetyltransferase 2): (TS26, immunohistochemistry) PMID:22699483
- Folr1 (folate receptor alpha): (TS25, immunohistochemistry) PMID:27122634
- Folr2 (folate receptor beta): (TS25, immunohistochemistry) PMID:27122634
- Foxl2 (forkhead box L2): (TS27, immunohistochemistry) PMID:35639639; (TS27, immunohistochemistry) PMID:40542648; 2 more
- Foxo3 (forkhead box O3): (TS24, immunohistochemistry) PMID:33351795
- Gata2 (GATA binding protein 2): (TS24, immunohistochemistry) PMID:35639639; (TS26, immunohistochemistry) PMID:35639639; 1 more
- Gata4 (GATA binding protein 4): (TS24, immunohistochemistry) PMID:35639639; (TS27, immunohistochemistry) PMID:35639639; 1 more
- Inha (inhibin alpha): (TS27, RNA in situ)
- Wwtr1 (WW domain containing transcription regulator 1): (TS24, immunohistochemistry) PMID:33351795
